# phosphopentomutase activity

Organism: Drosophila melanogaster
Source: Gene Ontology annotations
Aspect: molecular function
Evidence codes: IBA biological aspect of ancestor; IEA electronic annotation

Catalysis of the reaction: D-ribose 1-phosphate = D-ribose 5-phosphate. Also converts 2-deoxy-alpha-D-ribose 1-phosphate into 2-deoxy-D-ribose 5-phosphate.

Genes annotated directly (2):
- Pgm2b (Phosphoglucomutase 2b): enables, IEA; IBA
- Pgm2a (Phosphoglucomutase 2a): enables, IEA; IBA

Identifier: GO:0008973
Parent terms: is a intramolecular phosphotransferase activity
